poly(A) RNA polymerase activity
Gallus gallus, Gene Ontology annotations

Catalysis of the reaction: ATP + RNA(n) = diphosphate + RNA(n)-3'-adenine ribonucleotide. The primer may be an RNA or DNA fragment, or oligo(A) bearing a 3'-OH terminal group.

Identifier: GO:1990817
Synonyms: polynucleotide adenylyltransferase activity; RNA adenylating enzyme; RNA adenyltransferase activity; RNA adenylyltransferase activity
Parent terms: is a adenylyltransferase activity
Aspect: molecular function
Evidence codes: IBA biological aspect of ancestor; IEA electronic annotation; ISS sequence or structural similarity

Genes annotated directly (2):
- MTPAP (mitochondrial poly(A) polymerase): enables, IBA; IEA
- FAM46C (family with sequence similarity 46 member C): enables, IEA; ISS; IBA

Genes annotated directly: enables, IEA; IBA (8):
- PAPD4 (poly(A) RNA polymerase D4, non-canonical)
- PAPOLB (poly(A) polymerase beta)
- PAPOLG (poly(A) polymerase gamma)
- PAPD7 (poly(A) RNA polymerase D7, non-canonical)
- PAPD5 (poly(A) RNA polymerase D5, non-canonical)
- FAM46B (family with sequence similarity 46 member B)
- TENT5A (terminal nucleotidyltransferase 5A)
- FAM46D (family with sequence similarity 46 member D)
